artery development
Sus scrofa, Gene Ontology annotations

The progression of the artery over time, from its initial formation to the mature structure. An artery is a blood vessel that carries blood away from the heart to a capillary bed.

Identifier: GO:0060840
Parent terms: is a blood vessel development
Child terms with annotated genes: aorta development (19); artery morphogenesis (25)
Aspect: biological process
Evidence codes: IEA electronic annotation

Genes annotated directly (2):
- HOXA1 (homeobox A1): involved in, IEA
- SCN11A (sodium voltage-gated channel alpha subunit 11): involved in, IEA

Further genes annotated to more specific terms (29):
- FOXF1 (forkhead box F1)
- TGFBR1 (transforming growth factor beta receptor 1)
- MYLK (myosin light chain kinase)
- DLL4 (delta like canonical Notch ligand 4)
- SMAD7 (SMAD family member 7)
- STRA6 (signaling receptor and transporter of retinol STRA6)
- LRP2 (LDL receptor related protein 2)
- ROBO2 (roundabout guidance receptor 2)
- JAG1 (jagged canonical Notch ligand 1)
- EDN1 (endothelin 1)
- EGR2 (early growth response 2)
- NGFR (nerve growth factor receptor)
- CHRD (chordin)
- FOXH1 (forkhead box H1)
- PDGFRB (platelet derived growth factor receptor beta)
- HES1 (hes family bHLH transcription factor 1)
- TFAP2B (transcription factor AP-2 beta)
- NOTCH1 (notch receptor 1)
- NRP1 (neuropilin 1)
- HEY2 (hes related family bHLH transcription factor with YRPW motif 2)
- ANGPTL3 (angiopoietin like 3)
- GJA5 (gap junction protein alpha 5)
- PROX1 (prospero homeobox 1)
- NKX3-1 (NK3 homeobox 1)
- SOX4 (SRY-box transcription factor 4)
- ENG (endoglin)
- APLNR (apelin receptor)
- EDNRA (endothelin receptor type A)
- EFEMP2 (EGF containing fibulin extracellular matrix protein 2)
